microRNA set: RMND5B
Species: Homo sapiens
Database: miEAA, NPInter mature

microRNAs (17):
- hsa-miR-452-3p
- hsa-miR-485-3p
- hsa-miR-665
- hsa-miR-6884-5p
- hsa-miR-4676-3p
- hsa-miR-1304-5p
- hsa-miR-340-5p
- hsa-miR-3147
- hsa-miR-93-3p
- hsa-miR-892c-3p
- hsa-miR-4770
- hsa-miR-635
- hsa-miR-582-3p
- hsa-miR-30b-3p
- hsa-miR-143-3p
- hsa-miR-6088
- hsa-miR-1267
